Organism: Rattus norvegicus
Source: miRDB v6.0
Method: targets predicted by MirTarget, scored from 50 to 100; a score above 80 is most likely real

Predicted targets, score 80 to 90 (59):
Amotl2, Ankrd54, Antxr1, Arhgef3, Baz1b, Castor2, Celf5, Cnot8, Cnot9, Crem, Dcun1d4, Dot1l, Dvl2, Egfem1, Eid1, Eri1, Ezh2, F2r, Fermt2, Fmo2, Fyco1, G4, Hbegf, Hnf1b, Jmjd1c,
Jmjd8, Lgr5, Limk1, Lsm14a, Mb21d2, Mgat5b, Nde1, Neurod1, Nkapd1, Nnat, Oaf, Pdik1l, Pnpla2, Ppard, Ppic, Psmf1, Ptk2, Pxmp4, Rara, Rasl12, Rela, Rock2, Sertad4, Sfswap, Sin3a,
Slc20a2, Stk4, Syce1, Ttyh1, Usp47, Vtcn1, Ypel4, Zer1, Zfp609

Predicted targets, score 90 to 100 (24):
- Clvs1 (clavesin 1)
- Cyp2a2 (cytochrome P450, family 2, subfamily a, polypeptide 2)
- Dek (DEK proto-oncogene)
- Fem1c (fem-1 homolog C)
- Foxc1 (forkhead box C1)
- Hspa4l (heat shock protein family A (Hsp70) member 4 like)
- Klf11 (KLF transcription factor 11)
- Kmt5b (lysine methyltransferase 5B)
- Lypla1 (lysophospholipase 1)
- Nppc (natriuretic peptide C)
- Nsmf (NMDA receptor synaptonuclear signaling and neuronal migration factor)
- Plxnb2 (plexin B2)
- Psd (pleckstrin and Sec7 domain containing)
- Rcan2 (regulator of calcineurin 2)
- Slc6a8 (solute carrier family 6 member 8)
- Sncaip (synuclein, alpha interacting protein)
- Sorbs2 (sorbin and SH3 domain containing 2)
- Thrb (thyroid hormone receptor beta)
- Tmtc4 (transmembrane O-mannosyltransferase targeting cadherins 4)
- Tmub2 (transmembrane and ubiquitin-like domain containing 2)
- Vezf1 (vascular endothelial zinc finger 1)
- Zfp275 (zinc finger protein 275)
- Zfp36l2 (zinc finger protein 36, C3H type-like 2)
- Zfp385a (zinc finger protein 385A)

microRNA: rno-miR-138-5p
